# vestibulo-cochlear ganglion complex

Organism: Mus musculus
Source: Alliance of Genome Resources curated wild-type expression
Aspect: anatomical structure

Genes expressed here (14):
- Ebf1 (early B cell factor 1): (TS20, immunohistochemistry) PMID:8756438
- Esr2 (estrogen receptor 2 (beta)): (TS20, immunohistochemistry) PMID:17159139
- Mmp17 (matrix metallopeptidase 17): (TS20, knock-in reporter) PMID:28926609
- Acvr1b (activin A receptor, type 1B): (TS20, RNA in situ) PMID:7577669
- Nrdc (nardilysin convertase): (TS20, RNA in situ) PMID:9479496
- Myt1 (myelin transcription factor 1): (TS20, RNA in situ) PMID:12351189
- Fscn1 (fascin actin-bundling protein 1): (TS20, RNA in situ) PMID:15465486
- Hmx1 (H6 homeobox 1): (TS20, RNA in situ) PMID:11091080
- Numbl (numb-like): (TS20, RNA in situ) PMID:9169836
- Itpk1 (inositol 1,3,4-triphosphate 5/6 kinase): (TS20, knock-in reporter) PMID:19482943
- Itga6 (integrin alpha 6): (TS20, immunohistochemistry) PMID:11891657
- St18 (suppression of tumorigenicity 18): (TS20, RNA in situ) PMID:24214099
- Alk (anaplastic lymphoma kinase): (TS20, immunohistochemistry) PMID:16458083
- Acvr1 (activin A receptor, type 1): (TS20, RNA in situ) PMID:7577669

Identifier: EMAPA:17570
Parent terms: is a cranial ganglion
